Organism: Homo sapiens
Source: ChEA3 tissue library, urinary
Content: genes co-expressed with the factor in samples of this tissue

Co-expressed genes (300):
HOXD10, HOXC4, SAMD11, FAM171A2, NR2F1, BAHCC1, CNTFR, FGD1, BRSK1, HOXA5, PLPPR3, ROR2, SIX5, HOXC5, UNCX, SIX2, SLIT1, B4GALNT4, ADGRL1, LRRC4B, ST8SIA2, SPSB4, KDM2B, SSBP3, PIANP,
PLEKHG2, EYA1, WASF3, LYPD1, MEX3A, MDK, HOXC6, UNK, AUTS2, H1-10, MAGED4B, COL2A1, ECEL1, ARHGAP33, EMILIN3, SSBP4, HOXC10, SOX12, ZNF516, FBN3, SOBP, BMPER, EFS, PTOV1, TGIF2,
SMO, HOXA11, KCNN1, UNC5C, COL26A1, ZNF423, NNAT, LMX1B, SRF, SAMD1, ANO8, C2CD4C, C1QTNF4, EFNB3, TTC28, TBKBP1, DPYSL4, SMARCD3, MEX3B, HOXD4, GPR173, SHC2, TCF3, RBM10, GDNF,
RTL5, KCNH2, COL9A1, CITED1, CCDC74B, SHISA8, MEOX1, CACHD1, NFATC4, BCL7A, ANKRD13B, MEIS1, VSTM2B, PKDCC, CBX2, TEAD2, CDH20, MACROH2A2, C20orf96, HOXD9, MFAP2, SPTB, EVL, AC009336.19, HOXA3,
ZCCHC3, PAX2, SRRT, CDH24, MARCKSL1, DYRK1B, UNC5B, MMP23B, TMEM100, TMEM240, JUND, HOXA10, NCAM1, HOXB5, RFX1, DMRT3, FOXC2, NR2F2, EHMT2, REC8, EBF4, COL13A1, ATAT1, BRD3, PTMS,
FBRSL1, TSC2, MSI1, DBN1, AKAP8L, ITGA8, ATN1, GOLGA2P7, PCDHGC3, MTA1, ATXN7L2, ILF3, SCNN1D, AMPH, PLEKHG4B, GLI2, PDCD7, CTXN1, STOX2, KIF7, CRTC1, NLGN2, PPP2R3B, SCARF2, CTB-50L17.10,
GPSM1, CIC, DVL2, CASKIN1, SHD, ZNF362, PABPN1, RCOR2, PCED1A, TRIM28, GIGYF1, COL9A2, PRR36, GNB3, CEP131, DLG4, CBX8, HOXC11, PELP1, TRIM45, WT1, FIZ1, ISYNA1, FOXD1, RP11-57G22.1,
GABBR1, MXD3, DISP3, BOC, KCTD15, MLLT1, MAMSTR, SYNGAP1, ZNF428, DCC, GAS1, BRAT1, ELAVL4, FGF17, CHTF18, MAP2K7, CHRNA7, SOX8, ZMYM3, NEO1, RP13-395E19.2, DCAF15, ERF, PCBP4, SARS2,
IP6K2, MATCAP1, HNRNPA0, SF1, STMN1, TTC24, COLGALT2, NPAS4, RRP7BP, KLHL14, MPP3, USP42, GRAMD1A, RP11-1212A22.4, DENND5B, SKI, ADAMTS10, AFF3, PRDX3P3, INTS15, CCDC88C, MAML1, ADAMTS13, APBA2, CROCC,
CCAR2, TCF7L1, HOXB6, PIAS4, AC093838.4, ANKRD11, ADGRG2, ZBTB12, ZSCAN1, SMARCD1, RP11-440D17.2, PCDH15, CLASRP, FZD2, CCDC102A, PHF21B, WASHC1, SMARCA4, CDK11B, DXO, KMT5C, PTK7, MPPED1, GTF2IRD1, H2BW2,
DOT1L, ETV4, CUX2, DCHS2, MIB2, NPIPA1, DUSP8, SEMA6C, ZNF579, ARHGAP39, SCX, SEPTIN6, EMID1, MED24, XRCC1, TJAP1, USP22, PLCG1, DPP10, CNTROB, TSPOAP1, MEIS2, HNRNPDL, HOXB9, MEF2B,
HOXA4, KCNAB3, RAB34, BCL9, NCKAP5L, OBP2A, AGER, WNK2, SMARCB1, RADIL, ROBO2, CENPT, UBALD1, TMEFF1, RBM14, HOXA2, B4GALNT3, DTX3, CHRNA1, ACIN1, NAB2, ZBTB46, FAM193B, FBXO10, SAFB

Transcription factor: HOXD11 (homeobox D11)
